Relations of Homo sapiens SNORD33 in curated interaction databases, through Pathway Commons

SNORD33 interacts with RNA18S5 (IntAct) [PMID 27184079]; SIRT7 (BioGRID) [PMID 26867678].